Gene set: 15905330-Table1
Species: Homo sapiens
Database: Harmonizome dataset GeneSigDB Published Gene Signatures
Study: PMID:15905330
Link: http://genesigdb.org/genesigdb/signaturedetail.jsp?signatureId=15905330-Table1
Set type: PubMedID
Association: gene-PubMedID associations by PubMedID of publication reporting gene signature
Measurement: association by data aggregation

Genes (15):
- TULP2 (TUB like protein 2)
- CT45A2 (cancer/testis antigen family 45 member A2)
- NLRP4 (NLR family pyrin domain containing 4)
- SPMAP2 (sperm microtubule associated protein 2)
- KMT5C (lysine methyltransferase 5C)
- ACTL8 (actin like 8)
- IHO1 (interactor of HORMAD1 1)
- TSSK6 (testis specific serine kinase 6)
- EPPIN (epididymal peptidase inhibitor)
- RBM46 (RNA binding motif protein 46)
- PRSS54 (serine protease 54)
- ADAM29 (ADAM metallopeptidase domain 29)
- CT62 (cancer/testis associated 62)
- CCDC33 (coiled-coil domain containing 33)
- PASD1 (PAS domain containing repressor 1)
